Organism: Xenopus laevis
Source: Gene Ontology annotations
Aspect: biological process
Evidence codes: ISS sequence or structural similarity

Genes annotated directly (2):
- znf703.S (zinc finger protein 703 S homeolog): acts upstream of or within, ISS
- znf703.L (zinc finger protein 703 L homeolog): acts upstream of or within, ISS

Further genes annotated to more specific terms (8):
bambi.L bambi.S flcn.S ldlrad4.L ldlrad4.S pmepa1.L pmepa1.S strap.L

GO term: regulation of transforming growth factor beta receptor signaling pathway
Any process that modulates the frequency, rate or extent of activity of any TGF-beta receptor signaling pathway.
Identifier: GO:0017015
Synonyms: regulation of TGF-beta receptor signaling pathway; regulation of TGFbeta receptor signaling pathway; regulation of transforming growth factor beta receptor signalling pathway
Parent terms: is a regulation of transmembrane receptor protein serine/threonine kinase signaling pathway; is a regulation of cellular response to transforming growth factor beta stimulus
Regulates: regulates transforming growth factor beta receptor signaling pathway
Child terms with annotated genes: positive regulation of transforming growth factor beta receptor signaling pathway (1); negative regulation of transforming growth factor beta receptor signaling pathway (7)
